# mature

Organism: Homo sapiens
Source: Harmonizome dataset GeneRIF Biological Term Annotations
Set type: biological term
Association: gene-biological term associations from literature-supported statements describing functions of genes
Measurement: association by literature curation

Genes (588):
RAB43, NTS, NEDD4L, GRIA1, ANXA5, SGK3, NTRK3, FAT1, EGR1, ID3, APH1A, TOMM7, CTNNB1, ELP6, PRKCD, ICOS, AGRN, EWSR1, TARBP2, DICER1, ADGRL1, PCNA, OXCT1, APOBEC3F, SELPLG,
ST2, AGTR2, BBS12, RUNX3, NPHS1, HSD17B7, SNCA, ITGA6, NCAM1, RLN1, NTF3, ADIPOQ, TGFB1, PRSS8, GDF5, RIC3, MIR155, NDUFA9, IL10, PLAU, NPPB, MIR150, AZU1, REST, NME1,
EPAS1, MIR193A, FLT3, RBM5, SND1, IKZF1, GPX4, MIR1247, CSF3, B2M, MICA, LILRB4, AGTR1, PDGFRA, PANX1, ILF3, TNF, MAPK3, ARG2, IRF8, ELAVL1, TCF12, ID1, PNOC, IFNG,
MIR205, CDKN1B, CD9, MIR122, CEBPA, PRNP, BRAF, SORT1, DNMT1, CCNB1, MIR30C2, MIR182, ITM2B, HGF, LEP, XIAP, CTSD, WT1, HSP90AA1, MIR193B, FOXP3, BDNF, SUPV3L1, IL1B, MIR23A,
PTGER4, IL37, XPO1, CRCP, RHOA, IFI16, RAG1, FCER2, PRTN3, TOR1A, SCNN1A, TKTL1, TNRC6A, BMP4, CHI3L1, GLG1, CD55, KRT10, KCNJ3, COL6A3, LMNB1, IL13, CCK, PCSK2, GAA,
TCL1A, NRTN, MIR20A, PRUNE2, CR2, SCO1, CD34, ABL2, CX3CR1, FCGR2A, MMP14, DNMT3B, ASCL1, MIR17, CARD11, ICAM1, KIR3DL3, FOSL2, PRDM1, IL2, DOCK8, PRKCI, SDC1, MIR21, CXCL8,
FLT1, RAG2, IL18, NSUN2, SH2D1A, LY96, SPRED3, CXCL13, CD1A, BST2, VEGFC, SELE, THBS1, MYC, EEA1, OMD, TIMP3, PLK1, POU2F2, RAB27A, TNFSF13B, SCO2, LRP1, SYK, DROSHA,
LAMB1, ERBB2, VAMP8, MLPH, MEST, BMP2, ESR1, PRKCA, LEF1, BMP15, SELP, APP, CD300E, IL4, IL7, AXL, OSR1, GDF9, SOST, SREBF1, MUC16, CD200, AGO2, FHOD1, TIMP2,
NANOG, CTSO, LGALS1, ARF1, KHSRP, GJA1, PANK2, MAD2L1BP, NGF, LCP1, MME, CD46, PTGS1, MIR143, TGFBR2, PTPN6, CCND1, CDK1, CTTN, TSC1, LILRB2, CASP14, PRSS3, PHF7, CD72,
CD209, FURIN, TNFRSF11A, ADM, TNFRSF13B, PSENEN, GHRL, SMAD7, BACE2, CFTR, MIR451A, AKT1, FAS, JUND, POU5F1, GIP, SFTPD, ADCY3, RGMA, AMH, STC1, CCNB3, IL27, TP53, NGFR,
ACE, MIR222, RMDN3, STAT5B, MIR375, GSTA5, PTGER2, FABP4, NR3C1, INSIG1, FLT3LG, PDX1, RAC1, NOTCH1, PTEN, ID2, MIR129-1, MIR129-2, MIR181A1, MIR30C1, LMNB2, SOD1, LPIN1, VAV1, ULBP3,
LAMA3, CD3G, APOA5, CHGA, NEWENTRY, MIR1206, CTSB, SPATA7, CLU, FOXO1, BAX, PRKACA, MPZ, PLA2G7, LILRA2, HOXB5, KIR2DL4, CNTNAP2, PTK2, VEGFA, IGF1, BMP6, TP63, CTSL, EGFL7,
GCG, MAPK1, ESR2, ADCYAP1, TRPM1, WNT16, MIF, CAV1, VWA1, ADORA2B, CD4, LRP10, MITF, MIR96, LTF, CREG1, AIMP1, GP6, CHRNA7, BCL2, KMT2A, CDKN2A, NAT1, IL2RA, HIF1A,
GRIA2, MECP2, GATA6, PROM1, PRKDC, CD40, AMHR2, PTGER3, APLN, NFKB1, ATP6V0A2, KLF2, SLC6A4, MARCHF1, PIK3CA, SCPEP1, APOA1, NUCB2, IL11, LIN28A, CYBB, CENPA, CNPY4, EDN1, L1CAM,
SNRPN, LILRB1, NCF1, P2RX7, LITAF, TPT1, MAPKAP1, SLC6A3, SLC2A4, ERVW-1, MIR27A, SOX9, IFNAR1, CEBPB, MAPT, MYCBP, STAT2, TLR4, LRRC32, EPO, DAB1, CD40LG, IL23A, CLEC4M, IAPP,
CTSH, COL2A1, CEP170, CASP3, MIR339, MIR145, HSPD1, LILRB5, FOXO3, TNIP1, PPARG, CD44, BIK, NAMPT, LILRB3, VEGFD, BHLHA15, HBA1, PSAP, C1QC, SLC1A5, TNFSF13, IL33, NR2E3, RAB7A,
TPP1, MIR126, DGCR8, HLA-DOA, FGG, LIPC, CRB2, PPP3CB, VWF, FXN, SCT, PTN, CSF2, SMPD1, HNRNPK, ADAM10, EZH2, TNFSF12, SMAD1, IGH, FGA, MMP9, GPER1, MERTK, SMAD5,
TYROBP, PUS1, PLCE1, KLK6, MPL, PSEN1, EIF5A, CAPN1, CD5, SOX2, RACK1, IGFBP1, IGF1R, ZAP70, STX3, CEND1, KIT, LTBR, HSPG2, UBE2I, WNT10B, HSPA1A, MIR137, ZBTB16, SCX,
KRT18, CDH1, ACTR2, LAMC1, MIR196A2, IRF4, BCDIN3D, ITGA2, CBL, ADAM12, F2, CXCL12, NOTCH2, MIR612, PLEKHB1, EPHB6, IL3, AICDA, WNT11, SLFN12, SGK1, PSEN2, IL3RA, HSD17B12, TRD,
ADAM17, CLLU1, ELN, DMD, NACC1, CD19, AURKB, SFTPB, SPRY2, LRP6, IGF2, MIR608, HSD17B1, VAMP7, RELN, REG3A, GZMB, BRCA1, IDO1, PTGS2, APOBEC3G, IQSEC3, KCNK1, FKBP1A, MDM4,
KITLG, MIRLET7A3, HOXA10, IGFBP6, CLCA1, BCL2L1, CENPI, INS, NME5, GNA12, TREM1, IHH, COL4A3, MIR146A, CASP1, CCR7, PHGDH, SNAP23, PCSK9, ACTR3, FCGR2B, INHBA, COX20, SHH, PSPN,
CST3, TNFSF11, PINK1, GDF15, CCL19, MIR155HG, VPREB3, ILF2, IL11RA, TLN2, ARTN, IGFBP2, FIGLA, CFAP91, GPX1, EGFR, TSLP, MUC1, KRAS, BIRC6, NME2, MIR223, CD8A, MIR138-2, CD59,
CDC34, GIMAP1, MPO, MDM2, TNFRSF12A, STAR, DEFA5, KCNH2, NES, TOMM22, NFATC1, PYY, DNMT3A, CD28, KLRK1, CD83, VTRNA2-1, IL15, MIR125A, GDF2, MIRLET7I, DNER, MIRLET7G, CXCR4, HMGCLL1,
BGLAP, MIR24-2, PABPC1L, NCSTN, CCL20, DLL4, HSPA5, TNFRSF13C, B3GAT1, ANXA7, ADCYAP1R1, JAK2, DEPDC1
